Gene set: BMP signaling pathway (GO:0030509)
Species: Drosophila melanogaster
Database: FlyEnrichr library GO Biological Process GeneRIF Predicted zscore
Set type: genes predicted for the term from their co-expression with genes already linked to it

Genes (91):
Pkn Cadps Gli hbs rg emc Toll-7 wg ihog wit unc-104 trn beta-Spec B-H1 pan wnd rn futsch vari Nrx-IV noc Cirl PlexB Blimp-1 Syt1
ec ed AGO1 Lrrk Sik2 ab dally pk rols Fas3 uif bchs sinu Pcf11 drl PKD shg Cow CadN Psi fng unc-13 mirr Nrg Shal
18w esn dlg1 so Egfr en Eph hth Inx2 fz2 sick heph Ten-a rut aPKC ci eyg bowl Dad Dll Sema2b ewg tara ogre sas
fj Cad96Ca crb shf ths gl ft ds Lar Syn TBPH sdt stan Cad99C sano elB
